Organism: Homo sapiens
Source: DSigDB
Evidence: PubChem bioassay activity

Targets (5):
- AHR (aryl hydrocarbon receptor): Potency 9.4392 uM; AhR Potency (uM) 15.8465 uM
- NR1H4 (nuclear receptor subfamily 1 group H member 4)
- ESR1 (estrogen receptor 1): Potency 26.6032 uM
- ABCB1 (ATP binding cassette subfamily B member 1)
- VDR (vitamin D receptor)

Compound: Quinacrine dihydrochloride dihydrate
